# hsa-miR-151a-3p

Organism: Homo sapiens
Source: miEAA, NPInter mature

microRNAs (1):
- hsa-miR-106a-3p
